# SNU601

Organism: Homo sapiens
Source: Harmonizome dataset DepMap CRISPR Gene Dependency
Set type: cell line
Association: gene-cell line associations by sensitivity of cell line to gene knockdown
Measurement: relative cell proliferation

cell line derived from stomach (Cancer Cell Line Encyclopedia)

Genes (492):
SRA1, FAM120C, COX8C, WDR91, DENND4C, KLK6, TBC1D9B, KIAA0930, NPAP1, ODAD1, TMEM278, SYNDIG1L, PIERCE1, SLC11A2, SELL, MDK, GPRIN3, ZNF34, HRH3, LLGL2, DEGS1, HYCC2, PPM1M, KIAA1549L, EYA2,
LGALS7, AKT1S1, RPGRIP1, HMCES, MEGF8, CSF3R, STX6, CGB7, UBXN4, MYH7, DSC3, PIP, TAAR2, KLHL33, WDR81, CLDN9, MAB21L2, BTBD16, GPR26, EXOC3L1, KRT72, SLC26A11, FRYL, SZRD1, VWA2,
LDLRAD2, CRB2, FERMT1, GJD3, SH2D5, TDP1, LY6D, TCEAL4, PDGFB, LHB, RTN4RL2, MRGPRX4, MTMR9, ATM, OR2A12, PTGER1, TSPAN2, BCL9L, HTR7, STPG3, ARHGAP22, WIPI2, ELOVL1, KLF15, FHOD3,
MTMR6, TCF7, PYGO2, TUBB3, PSG2, CABLES1, MYH15, LAMA3, NIBAN3, KCNK5, MSGN1, RPL39L, CD74, MAN1C1, SLCO2B1, RAB15, NR2E1, PDE2A, HGFAC, KRTAP10-2, RHNO1, SNAI3, GEN1, TAFA3, CYRIB,
SLC25A25, RELCH, TCF7L2, ZER1, APOE, SLC25A35, RETNLB, RB1, HABP4, SSTR5, OLFML2B, CASK, ZBTB34, OAZ3, UGT1A3, PLEK2, SYT6, MOG, HOXA6, CORIN, MDC1, EHBP1L1, C1orf226, RASA4B, HES6,
FRAT1, ITPR1, NBPF3, IFNL3, ZKSCAN7, NTF4, ULK1, KIFC2, FADS6, EPS8, DNAJC13, PROX2, TICAM1, PRR30, C6orf141, SLC39A6, PPY, APEX2, COL9A1, EDA, OR52L1, GDF11, WDR88, PGP, SCRT1,
VSIG10L, RXRB, MYO10, GPR45, USHBP1, PRAMEF1, BOD1L1, KBTBD13, MTR, KRT85, LENEP, ABI3BP, CIP2A, STK40, LOC105375355, GSTM2, FNDC5, CSPG4, MCTS1, ATP1B2, CLK3, KLHL30, RFFL, JSRP1, EPHA5,
TMCO6, GAGE12H, CRY1, FCN3, PDE6G, CCNI2, ZBTB9, CDK10, ENO3, DLAT, TRIM7, FZD9, POLQ, TPRX1, EXTL1, TTC7A, PAIP1, PPCDC, MMACHC, APCDD1, OR5C1, SCAF4, LATS2, LCN10, SUSD1,
CD151, DLGAP3, UNG, TNFRSF9, ELFN2, WASHC2C, UFSP2, FJX1, FH, GPR6, CABP4, PTH2, OR10P1, MADCAM1, KLF3, DRC1, SLC48A1, RENBP, CDH15, TNF, EMC8, SDHAF1, SNX2, ZNF213, NALF2,
RNF135, HOGA1, ZNF511, PPME1, OR4F6, SKIC2, NDUFAF6, TRAPPC10, CCDC93, LCE4A, RNF220, ATP6V0E1, GOLIM4, MZT2B, SLC12A7, ITPKA, RAMP2, TCTA, SHISA7, CIB3, SNX31, GUCA2A, C1QC, ZNF662, DENND2D,
EXOC3L2, TMC1, PEX39, TBC1D23, SHF, LGALS9B, CTBP2, NFE2, CEP41, CSAG1, CBLL1, AJM1, HSPB1, PPP2R5D, HDC, POLB, FZD10, CYP11B1, H2BC7, RGS20, ABRAXAS1, NFU1, KRTDAP, COMTD1, SFTA2,
CAB39, SULT1A2, IGF2BP2, HNRNPH3, GNPNAT1, TPK1, CHRNA5, TAC3, CCL4, MEP1B, GGT5, PRKD2, ACOT11, APBB1, GATAD1, RAB11A, DRG2, ZFR2, MVB12A, NMU, ZNF674, PSD2, OPN1SW, TUT7, H3C11,
EPSTI1, SLC1A5, ROPN1B, SREK1IP1, FGF23, CETN1, RASA4, AVEN, HELZ2, IL24, C1QTNF9, CDH5, GRK2, DRAM2, SLFN12L, CH25H, PODXL2, PUM1, MT3, MT1HL1, ENTREP2, HEYL, SOCS2, EXOC7, PRDX1,
ANXA8, DPT, STAC2, ANKRD23, GABRA4, TTC14, TEX30, MYD88, COMMD8, HCAR1, TSSK4, CHRFAM7A, UBE2K, TRAPPC6B, RPRD1A, TCERG1L, NTSR1, NEK8, MGAT1, LIM2, HSD11B1L, KIF21B, NUPR1, SNTA1, HIKESHI,
COP1, RABIF, NAT14, RAB33A, KRT35, ANKRD26, MYO7A, TUB, DUSP2, ARRDC4, KAZN, EEIG1, CCL24, PF4, NUMBL, PLA2G12B, CREBRF, CCDC22, DGKG, TAS2R10, KRTAP13-4, PACSIN3, APOC1, SPATA21, RNF186,
DSCC1, SHLD1, POU3F3, TNFRSF8, TADA1, MSX2, IRS1, B4GALNT2, SPATS2L, RNASEH2A, SLC10A4, FIZ1, FOXRED1, ADAMTSL5, ATP7A, YLPM1, PTCRA, ZCWPW1, TTC31, NMNAT1, ZNF236, VILL, SLC39A14, C1QTNF1, CGNL1,
SRRM5, MRPL52, RASGRF1, OR6P1, OR8B4, RND1, TBC1D22B, DCTN1, KCNN4, AK1, ADCY7, TCEAL3, ESRP1, WDR45B, MAPKAPK5, RASL11B, FCHO2, OR1J1, GTPBP8, ZDHHC7, UCN2, UROC1, SPEN, PI16, EIF5B,
OR10K2, RFWD3, USF2, XKR8, ABHD15, KRTAP10-10, DMKN, HTRA2, ADGRB1, MCPH1, AHDC1, GNG10, PNMA6A, RXFP4, BAIAP2L1, MFSD12, SLC29A1, OR6Q1, NDUFV2, DNAJC25, TRAPPC2L, C1QTNF6, KRT32, RIPOR1, DIXDC1,
CMTM6, UXS1, RPS6KA4, TMEM9, SYPL2, KNCN, TMEM204, PPP6C, FYB1, KLHDC8A, WASHC5, TMEM64, SLC7A5, WDFY1, PPCS, CIMIP2C, LMX1A, MINDY4, UCHL5, CRX, PARP16, EPB41L5, TIPRL, ZRANB2, TRIB1,
SEPTIN6, SAPCD1, LRRC56, CHTF18, RITA1, CCER1, FIRRM, CEP43, PTN, OR4D10, ZNF468, MXRA7, DYNC2I2, TMEM63A, ILK, TRIM40, RCC2

Link: https://depmap.org/portal/cell_line/ACH-000736
